Organism: Homo sapiens
Source: TFLink, small- and large-scale evidence (part 1 of 4)

Targets (12350):
GRK6, CHMP7, DLEU7, TLCD4-RWDD3, CAMLG, ZBTB20, TBX6, RPS19BP1, WRNIP1, ADGRL1, MYH7, BID, NMT2, PDHB, HSPBP1, AIMP2, NICOL1, SLC44A1, RNF141, TMEM250, ZNF708, TUFT1, KRT18, SUPT3H, REL,
TRAPPC3, ITPR1, KIF6, FUCA2, ARPIN, SIM2, UBQLN2, CPLX2, TXNDC5, ADGRV1, ZNF90, SIPA1, SDHB, NXN, MAJIN, RRM2, TUBA8, CALHM1, HSPA12A, RPP25L, KIAA2013, TMEM256-PLSCR3, CABCOCO1, GARS1, EIF1,
NPLOC4, VEZT, CIC, SQLE, FAM47E, SMC2, GOLIM4, CCDC28B, WDFY2, POMGNT2, BANK1, AIDA, AANAT, TIMP2, STX16-NPEPL1, NOSIP, TRIM16L, MAPK3, RPL6, NAGK, PIGH, ALG8, RTKN, SPINT1, TSSK6,
ZNF616, DDX46, YWHAZ, HACL1, ZBTB39, ANGPTL4, AGO1, GDF9, KCNK4, NME6, RNF149, OSBPL8, MOCS3, EHHADH, URB1, TM6SF1, LHFPL5, MRPL32, NF2, MRC2, ESRP1, TBC1D22A, ALCAM, ADPRH, SH3KBP1,
PPARGC1B, PLA2G7, SLC6A4, SH2D2A, RTCA, TWIST1, CHID1, NOM1, FBXO38, CTSD, CHD8, HOXC9, AXDND1, C3orf62, LMO7DN, NME7, RNF130, UBL5, ALKBH4, MAGEB1, DDOST, CGA, NKAPL, DCBLD1, ZDHHC5,
FCRL6, PLSCR4, ZNF644, HEY2, PHF6, UGP2, HIBCH, SMARCD2, KANSL1, PHF1, ZNF570, SCHIP1, ZNF141, LRRC9, SH3RF3, GNAZ, LRATD2, ATG4A, ZNF177, CDK19, PAXX, GTF3C4, WTAP, KCTD2, LMNTD1,
SRSF11, TPPP, CACNB4, C2CD5, TBC1D1, HSPB7, GALNT16, FOXP4, AP4S1, PAXBP1, ALG2, ARID3C, HPS5, ATPSCKMT, CTXN2, FXN, CABP1, TSEN54, TEX13D, DUSP13B, ZNF566, TMEM254, ANKFY1, C14orf39, EIF4EBP1,
SLC7A6, PAX8, TAF6L, RNMT, ANKRD27, PRSS35, MECR, RNASEH1, ZBTB44, RAVER2, C11orf21, SMIM13, HSD17B4, VRK3, PGLYRP2, EIF2S1, TYMS, SLC10A4, NAPEPLD, ARMC3, TBC1D9, DYRK3, ZNF107, ERICH6B, SIRT7,
ATRN, RAB3A, TMEM129, NALF2, VSX1, CYP1B1, MAP4K5, EPM2AIP1, UBTD2, LRPAP1, RBM18, RTN4IP1, SAT1, PLEKHG6, QPRT, PYCR1, PIP5K1A, SRPX2, TOLLIP, TUSC2, GALC, MTM1, TRIM39, IQGAP2, TMBIM1,
NAA40, UGCG, GCSH, SSBP3, XPO4, LUC7L, PPP1R17, POLR2J3, KCTD3, MS4A15, SGK1, FSTL1, CCT7, MRPL50, SNX6, CDC20B, STARD3, DNASE1L1, HDAC7, ASXL1, HOXC6, CDC42BPA, MTO1, ITFG1, ZFAND6,
DYNLRB1, ZNF227, FLVCR1, NDUFB8, GCC2, MBIP, MLXIPL, PLXNB2, RAPGEF3, CAT, ZNF565, MYCBP, GLB1L, METTL23, PHYHIP, TMEM183A, DESI2, CDC42SE1, TM4SF19, ZNF333, SLC27A6, ACIN1, SFTA3, SCG3, NEURL4,
BTBD2, TMEM234, SESN1, ZCCHC17, POP1, STOM, THAP1, TTLL12, SPATA13, ZNF253, RCAN3, KAZALD1, AQP1, DSTYK, RHBDD1, RNF19A, WDR54, TIRAP, TARS2, SLC20A1, PPM1A, MAP3K10, WFDC3, DNAAF5, GBGT1,
CFAP57, RNF11, C19orf44, TANK, OCEL1, HERC3, MRPL48, HVCN1, MAPKAP1, ERN1, CPSF4, STK16, ZBED8, CAPN2, RAB5IF, KXD1, MAPK8IP3, SMPD4, ZNF286A, NSMCE1, CBR1, CEP20, ZBTB47, TAOK3, RNF144A,
ULK4, ABI2, DYM, MAGOH, SIK3, PPP3CB, TMEM209, LCLAT1, CALHM6, KLRG1, MTX3, TMPRSS12, ISOC2, ODAD2, BTG3, MESD, PGM5, BIRC6, TIMM10, ABCC8, GALK1, AREG, CHST15, DGKD, OFD1,
ACP3, STX11, FIGNL1, UBXN2B, ZNF205, SAR1A, IFT46, FRMD5, SPTY2D1, SLC12A9, ISOC1, CSNK1E, TAF1D, SNAP91, PORCN, AMBP, LIN37, TRIM59, ECHDC3, IL5RA, BOD1L1, MAP2K6, GP1BB, ZNF121, SLC39A14,
HAUS5, LIAT1, SPAG9, MAPK6, SPRY4, CPS1, FASTKD5, TMEM237, C1GALT1, CCNL1, ZSCAN23, FCMR, PLA2G6, FBN1, C4orf46, OPTN, GMFG, LRP3, ICAM3, TPST1, CNPPD1, PSMC3, IFI27L1, IFT52, EEF1AKMT4,
BOD1, ZNF714, CCDC78, CRACDL, ZNF467, FAAP100, FANCB, AZIN1, GRIN2B, PDXDC1, THOC5, CCDC183, UBR7, ZRANB2, GRB2, ENO4, AARD, DCTN1, ESPN, EHD3, ABHD10, SMARCAD1, MARCHF3, RSF1, UTP23,
SYK, HIKESHI, ARSA, SERGEF, BCAT2, SMIM20, CADPS, SIX4, PSTPIP2, ATP1A4, ZC3H8, GNB4, ZNF613, CREM, CDH9, GALT, BCL2, BMP4, CCDC97, WASHC5, LYPD5, HNRNPK, CDK3, ACVR2A, BACE1,
SLC16A4, SEMA5A, KRABD2, CLIC3, FZD8, ZCCHC14, CMTM8, SESN2, P2RY11, HPN, FAU, CNKSR3, ETV1, GUSB, ATAD2B, DNAAF8, EWSR1, PRR5, CFAP157, UBAP1, REEP1, EMG1, YIF1B, ZNF8, TOP6BL,
FAM177A1, SPACA6, PCNX4, OR51B5, DENND2C, SH2D7, RIMOC1, PIGA, TIMM13, TAF15, PDSS1, KCTD17, EDEM2, TNK1, ERGIC1, RCN3, OAZ2, PTPRA, TMEM60, PPP3R1, IGLV8-61, FXYD3, SDHAF1, VAMP8, TSSC4,
KCNK1, RPS23, URGCP-MRPS24, NKRF, PPP3CA, RTN4R, UCK2, IMPDH1, UBE3C, NSD3, PWP1, TFEB, MAMDC4, M1AP, SERPINF1, WDCP, CNTD1, UACA, RNF24, DNAH3, FLACC1, EVPLL, KCNA3, GLA, BLOC1S1,
TRIM4, NR2F1, MRPL49, SHROOM3, RARA, JKAMP, RFWD3, COBL, GPR19, RUVBL2, GLB1, CYLD, ST7, PRKACB, DSP, SPIRE2, MBNL3, ZNF331, TTC1, PPP1R36, STX18, ANKRD54, FAM171A1, PIGZ, NUP214,
FCHO2, DLX3, UBE2S, NIP7, CTTN, EHD4, ADAT2, ZNF821, ACADSB, NUB1, LRRC27, ASAP1, KLF10, PLSCR1, IRX2-DT, DEPP1, SMTNL2, BTN3A1, CXCL2, POLN, NAA11, MMD, ZNF432, AP5S1, ATG7,
QKI, KEAP1, ENDOV, MRPL21, TSC2, DDX23, GAA, ARHGEF12, TCEAL4, BORCS7, ZNF281, CRAT, WWOX, STARD9, SYTL1, RPS29, COA6, RAB41, NGRN, C21orf58, DIO1, HK3, SNRNP200, MXD4, OTUD7A,
POLR3C, SCO1, SHMT2, BDH1, ACTA2, GTPBP2, DCSTAMP, ZNF334, UNC13D, RIOX1, MARVELD1, DIS3, SEC16A, FLNB, DRC8, SLC9D1, PLAAT2, FURIN, PICALM, HLF, RDX, RBKS, QSER1, CPNE8, ANGEL1,
MPC2, TNRC18, RAD54L2, TMEM218, TYROBP, PIK3C2A, ACOX1, GLCE, IFT81, EFNA1, CCDC138, ZG16B, HBM, SKP2, SNX8, RPS17, APTX, TMA16, MOB3C, GTF3C3, SPATA17, SPATA1, ATG12, GLS2, NCOA3,
TMEM59L, WDR4, CCDC40, AUNIP, TBKBP1, IFT20, DEF6, DUSP4, EXOC3, HABP2, RNF207, CRISPLD1, KIF9, ELAC1, PIM3, NSL1, STAM, ATP6V1G2-DDX39B, ATXN7, CNOT3, NISCH, EPC1, PLEKHA1, PCGF5, PDE9A,
NPHP1, SLC27A2, AMDHD1, IAH1, TOM1L1, ADSS1, DENND2B, CDC37, ADH1C, MOV10L1, BHLHE40, HMBOX1, UBE2H, CENPI, NOP56, PRPF18, GLT8D2, C2orf42, ZNF687, CD36, UAP1, POU3F2, RPLP0, KTN1, UBE2G2,
PPFIBP1, CDC50B, PEX1, DPY30, SSB, ACVR1C, CIAO3, ABCA5, MARK2, TESK1, ENKD1, CTSZ, GGNBP2, P3H1, ERAP1, TCOF1, RPL32, SPAG17, HEBP1, POR, CYSRT1, STARD4, INTS14, FGGY, NUP62,
TXN, NHERF2, ESCO1, FAM13C, HCCS, SERTAD2, TNFAIP3, SMARCAL1, ZNF518A, ZNF257, SNRNP40, BLVRA, TFAM, SLC12A2, PCNP, DYNLRB2, ZFP69B, HNRNPUL2, MAP4K2, PRPF31, DNAJC11, LAGE3, MAVS, CCDC9B, MICAL3,
PRKRA, C8orf44, GTF2E1, NDUFB4, BRMS1L, CGNL1, ISLR2, IFITM10, PRCC, ZNF264, C6orf132, UCHL5, ZNF219, KCTD10, TEDDM1, MDFIC, ZNF33A, PARK7, MICOS10, MGAT1, PPM1G, GADD45A, ZBTB21, ZNF414, FRY,
WASF1, SIRAL1, ZNF563, HINFP, SEMA6A, TRAM1, MAN2A1, POT1, KIF1B, PDCD6, HSD11B1, RASA2, NUP50, IPO5, UBAP1L, RET, WDR33, HMGXB4, HOOK2, INVS, MRPS26, PPP1R2, USP13, HYPK, MLF1,
TMEM59, UGT1A4, SKA2, ABCF3, PTRHD1, MDN1, EPB41L3, C12orf57, SEC13, ILDR2, OLFML2B, MASP2, ANKRD42, ZNF350, SIGLEC8, AKAP7, S1PR2, CENPT, FAM53A, TIE1, CGRRF1, MPZL1, SACM1L, CNOT11, ATP6V1E2,
DGCR8, CTDSPL2, MGAT2, STRN3, PRRC2A, CPNE7, GPR176, RNF126, DAPK1, DNM1L, DONSON, POLA2, MTA3, IK, ARL5A, SMAD9, NACC1, DHX15, LRP11, DNAJC24, OGFOD2, TJP2, CROT, ZNF214, ZFTRAF1,
MTUS2, LLGL2, CHCHD7, RESF1, LIPA, TENT5C, DNAJC6, MIXL1, COMMD6, RFX4, ELAPOR2, DERL3, CYP46A1, RNF144B, AKT1, GSDMC, ITGB4, LSAMP, FHIP2A, LMBR1, STX17, PLXND1, TNFAIP8, IKZF1, SATB2,
FYTTD1, EIF4ENIF1, YBX1, TULP3, HSD17B6, NT5DC1, VEPH1, GINS4, NQO1, CERS4, BAZ1B, ZBTB6, HCFC1R1, TEC, PIWIL4, CLHC1, METTL21A, CFAP100, ATRAID, MEST, WDR12, CDKN2D, NCAPH, SAXO5, CHRNA9,
ASH1L, ZFTA, TEP1, IGFBP2, NBR1, EMC1, SIDT1, NAPG, ARL15, FAM53B, ACSS2, CCNE2, HOXB8, NPEPL1, ZNF76, OLA1, NT5DC3, CMTR1, AAMP, CDV3, PUF60, TMEM39A, FAM76B, PTBP3, DNAJC14,
TAPT1, AGPS, RSPH14, ARFGAP1, HSCB, ACSM1, ENTREP2, PLEKHA5, GABRA5, SLC35A3, DAG1, UBR2, CDCA4, B9D2, EOLA1, SAMD4A, MRPL44, APBB2, ETFBKMT, S1PR4, SDHA, H1-8, AIMP1, EPM2A, LRMDA,
ARMCX3, DEFA1, EDARADD, IPO4, SMARCB1, ZNF320, WSCD2, NFX1, BNIP3, HBE1, HNRNPUL2-BSCL2, LRP12, YIPF3, SELENOI, SPTB, STOX2, HARS1, SKI, IGHMBP2, MRPL40, ZMYM2, GPAM, BABAM2, DIAPH1, ARL13B,
TNS3, RPP21, EPS15, WDR45B, IQCE, CNPY3, SORD, UNC119B, FKBP14, SHF, NDUFA12, TMEM169, PSMA5, RIOK2, CRIPAK, PRR4, SHROOM1, MACROH2A1, CPSF6, SUMF2, CALML6, YOD1, ARMC6, PEX12, NOL7,
MED14, DPM2, SLC12A4, GPR108, ZBTB14, SLC22A15, C2CD2L, CCDC9, H2BC4, PMAIP1, MCFD2, TRMT1L, IL27RA, WDR24, YRDC, TBC1D10C, IL24, ZNF589, CDK14, HTRA2, KLHL17, ANKH, TMEM87B, COIL, MORN1,
LASP1, MRPL39, C14orf180, ME3, SERPINB8, CDC42EP3, LRRC8D, TUBB3, TLE5, WNK3, SCLT1, NHEJ1, ZNF799, ARIH2, ZFHX2, HIP1R, LTN1, DHX36, CRABP2, WDPCP, ZNF438, GDF7, FOXM1, RAET1L, ZNF776,
HMGN4, ZBTB8A, FGD6, POU6F1, ZNF691, NPHS1, VEZF1, NAP1L1, SNF8, SLU7, SYTL2, YBX3, TAF5L, DDX11, HNRNPAB, PAQR3, HPS6, DPYSL2, P4HA1, BAK1, EIF4EBP2, PIN4, ZNF548, NT5C3B, NOTCH1,
HIF1AN, VRK1, ADAMTSL4, EEIG1, POLM, ENOX2, RNFT1, RAD50, YAF2, FAM217B, WDR3, PER2, SMAD4, KANK1, PSMB10, SETMAR, ENDOG, BRMS1, IGF2R, SPINDOC, MAP4K4, SEC14L2, SLC35D4, CD82, XRCC4,
ZC2HC1C, HIPK1, ZBTB10, MRPL12, SACK1H, ZNF75A, UBXN11, RBM12B, SRPK3, UTP14A, GPX4, HMGCL, FXYD6, CCNY, RABGGTB, ADAMTS1, OSTM1, PAFAH1B3, MCAT, KIN, ABHD14B, NAA25, TRIO, CRPPA, TAF4B,
PDXP, REXO5, RAB27A, SPG11, PIGQ, GLIPR1L2, MDH1, RHPN2, APLP2, EXD1, SOS2, ATXN7L1, RBM17, ABCC12, BCAR3, CTBP1, SMARCE1, TRAF4, NR2F2, NIPAL2, HDAC10, TUT4, CFAP263, MCF2, DHX9,
MTAP, AIRIM, CCPG1, ZFYVE19, DMXL2, ZNF254, B4GALT5, SLC16A13, DMTF1, C14orf119, NIBAN2, CEP170, CERS1, ST8SIA4, SLC39A1, NECAB3, NUDT16, SAMD10, MICU2, TNK2, BICD1, SNTA1, AQP7, APEH, UPP1,
PSMB1, C19orf53, ADGRF3, BCL2L2, HK1, TTC8, PTGR3, KMT2B, ZNF394, IL13RA1, INPP5F, CHST9, SLC25A36, THOC6, ZSCAN20, BNC2, ANG, ARL5C, MEX3A, SLC38A12, E2F2, ANKRD23, TMEM63C, MID1IP1, FBLN1,
NEK11, DCUN1D2, RDH14, PRKAR2A, YTHDF1, SIRAL2, LRRC8E, MELTF, PKD1L2, TRMT10A, C19orf25, DLX2, RCC2, TFR2, DTYMK, CEP85, TRIM51, GNG7, MSANTD2, NANP, BCKDHA, IL1R1, VCF1, TTC39C, NBL1,
IL10RA, GNPTG, CHRNA7, PKP4, EIF1AD, SORCS1, EFNA3, SRR, MARS2, RECQL5, CCDC51, APOBEC3G, SPACA3, JUNB, LIMK1, PAMR1, RFC2, ZNF140, RPS6KB2, BCORL1, LRRC58, KRT74, CYREN, SPTBN4, MROH5,
BRPF1, ZMYM5, BHLHE41, VIPR2, RGL1, CEP78, PIGU, CLIP3, GGT7, SORBS1, ABHD8, MFSD6, MAK16, H3C1, SCCPDH, HS6ST1, SS18L1, ANKRD20A4P, ODC1, GNAQ, RTTN, DYRK1B, POLDIP3, NAT10, DCBLD2,
AMMECR1L, RAB11FIP5, PPP2CA, H2BC5, DCAF16, NUBP1, SYBU, TNS1, PIDD1, TMPO, ACBD5, SMPD1, HNRNPC, B4GAT1, HDAC1, CKLF, JAGN1, CAPN15, RAP1B, NUDT8, DTD2, SLC5A9, TRPC3, TOPORS, IRF1,
KIAA0825, GPR3, FBXL2, XIAP, RAC1, IQCC, CTDSP1, INSYN1, CXCL16, BANF1, TM4SF4, ZBTB45, SORBS3, TM9SF4, OBI1, ENKUR, PYGB, ARB2A, THG1L, PHF23, AIP, OSBPL2, ZBED6, VPS35L, TSSK4,
ATAT1, SUOX, ZFP91, TATDN1, RASSF3, PLEKHA6, SESTD1, SLC35F5, CHRNA3, BOP1, AP1M1, NICN1, PRAC1, NR2F6, TMEM243, SDF4, DUSP2, METTL25, CTNNB1, PTPRM, DIMT1, METTL26, PTPN18, ADK, RAI14,
NOP58, ATP5PD, CCT4, ZFP1, SPSB3, SPATS2L, SMUG1, SH3GL3, KDM2B, SSRP1, TWF2, ZBED11, AGBL3, SEMA4G, FBXL4, MYBL2, LDLRAD4, PDLIM7, MYDGF, TTC5, ING4, CHST14, RSRC2, STUB1, SWAP70,
ZNF680, RNF213, C1orf53, ACER3, KCTD11, NDST1, CIITA, GTSF1, LHX2, FAM24B, REV1, KDF1, CLIP4, NUTM1, TMBIM4, HSD17B8, SSC5D, ZIC2, MXD3, IFT172, FN3KRP, MYOCOS, WDR1, FZD6, DCTPP1,
MELK, SMKR1, DYNLL2, AAR2, PHC3, STAT5A, YME1L1, TEAD4, LY6K, NDUFAF2, NUDCD1, CREBZF, CCN6, IQCH, POLR2M, KRT35, CDK7, C12orf60, RBP7, TNC, EZR, TOR2A, FMNL2, STK11, CKAP4,
RNF185, UBE3A, ZNF793, CDHR2, PTS, CAPS2, HSPD1, HOXB2, C2orf72, FAM221B, MTREX, RNLS, C19orf84, CD9, APP, PHF14, TDRD3, E2F4, RNF224, TMEM259, TDRP, GPRC5A, PTPN11, CNST, ZNF827,
DDX41, SYT17, MYO1B, CLDN4, ARL8B, CBR3, PIAS4, PRRG4, ZNF672, CCDC33, MESP2, XCL2, CAND2, NECAP1, TRMT1, ECD, ZNF449, ME2, IKBKB, GFPT2, FBXO4, BRD1, ZNF620, CEMIP2, ATP5F1A,
PPP1R7, ENPP1, ADRM1, GATA2, FOLR3, EXOSC9, CDC20, SAMD4B, IMPDH2, CALML5, OR10A3, GMEB2, PDCL, GLT6D1, FBXO21, ANAPC4, ENTPD7, ELMO1, CCDC85C, FNDC10, RAB7B, CIMAP1B, LRFN3, ETF1, ANP32A,
SNED1, JADE2, CSRP2, ZNF66, SCUBE1, IL20RA, VPS37B, KLHL29, DNAJB14, TRIT1, SMIM12, SLC2A10, ABCF1, DNAJB1, ZNF774, CDCA5, ALDH6A1, ATP5F1D, AP1S3, CLDN2, PANK2, TM2D1, BBS10, USPL1, ARLN,
GGA3, SPATA20, CCDC127, KLF8, RUNX1, SSX2IP, ELMOD2, ADGRG3, CEMP1, SP6, RBBP8, ANKRD44, GTPBP1, PLLP, UBQLN4, LRRC49, GLYR1, CCDC57, FARP1, TSKU, RSBN1, EEF1E1, ARPC1A, SPPL2B, ELOVL1,
ACTN4, GFM1, PACRG, ZC3H3, PCDH9, UPK3BL1, FSCN1, ITM2C, C17orf113, KRIT1, DCTN6, ALKBH3, CLK2, CSRNP1, HEXA, ARHGAP10, ZNF569, RAD21, BOK, COQ6, NAA10, ZNF428, MAEA, MYO7B, OIP5,
ARHGAP11A, COL9A3, SPTSSA, TNFRSF13B, RGS14, RNASEH2B, OR2AG2, ABL2, ERP29, NEB, ZNF551, SKAP2, PIK3CA, LBX1, MOBP, FZD3, COMMD3, NRIP3, ANKRD40CL, TTPAL, TGFBR1, SERAC1, TWSG1, AP1G2, HOMER3,
POLD3, SLITRK5, CTU2, RNASEH2A, RCSD1, ARPC5L, LTBP1, MAPKAPK2, FAM120AOS, YWHAG, DPY19L1, MINPP1, HNRNPH1, UHMK1, LRRFIP2, VXN, TMEM273, LHFPL2, CYP2R1, CORO1A, TENT4A, TRIB1, ARL14, TRMU, HRC,
SHC2, DNASE1, HCK, EIF4A1, RINT1, H2BC13, HYKK, DCAF5, SEC24A, RASEF, CATSPERD, IL17RE, SLC18B1, SEPTIN10, ZNF57, TEX14, ITGB1BP1, SLC35D1, PTPN23, DUSP18, SAMTOR, CITED4, TRMT9B, TRPT1, ERC1,
KLF3, EFCAB6, C1QTNF4, CEP192, GTPBP6, STK11IP, KIF23, KRT17, RAD54L, PDS5A, ING5, IFT22, MOB3A, STX4, OSBPL7, AGA, ECI2, SUMO1, SAFB, DELE1, LRRC46, ATL1, RNF169, C5orf22, HEMK2,
BACH2, RPS6KA2, PHF21A, TARS3, FLYWCH2, CDC27, TOP1MT, ARMC1, MED16, MAP2K5, VPS37D, SETD6, EXO1, MAPK1, HLX, ACTR1B, E4F1, WDFY4, RPS6KA5, SYVN1, NUDT2, AFG3L2, CD109, OSTC, KDM5B,
PHAF1, SNX9, COX6A1, ZNRF3, ZNF441, ZBTB25, MRPL1, PNPLA8, SLC35E1, ANLN, NNT, SLC30A1, LYST, VAC14, NUP85, GALNTL6, FNDC3A, SLC25A24, TONSL, NECTIN1, CTPS1, TDRD6, MDK, ABCC5, EIF4B,
HSDL2, AARS2, EXOG, TMEM200B, HSF4, ZMYM6, TMEM150A, ZRSR2, TBX2, MANF, COQ10A, TMEM141, MND1, EPHX1, DOK2, PCED1B, ATP6V1B2, IPO9, RNF40, BUD31, FAM124A, UCKL1, EHMT1, MOCOS, PSMD4,
RPL7, PLAAT3, KBTBD11, MIB1, IRF3, APBB1IP, HEG1, MIMS2, TAF2, SHISA7, EIF1B, PROCA1, ZNF273, RIPOR1, C1GALT1C1L, MRPS16, MTTP, SNRPB, DYNC2I1, PSME4, EXOSC6, UBQLN1, TSSK3, PITRM1, ADCK5,
COL11A2, CCDC61, ZSCAN18, ETFDH, SLF1, ZNF724, C10orf67, ZNF860, PPM1H, H2AC21, IREB2, MBTPS2, ZDHHC17, SMAP2, PDPR, TRMT61B, SLCO2B1, CEP290, STARD5, HS3ST3A1, CORO2B, ERCC3, FOXO1, MRPL54, VRTN,
RBX1, SOBP, KRT19, TPM1, PSME3, TEX264, RAB21, PSMA3, SGSM1, EIF5A2, EMC7, CEP128, ABCF2, MFHAS1, FAM120A, RABL2A, KIF4A, PDE4B, IGFLR1, CFAP96, SYS1-DBNDD2, SYNM, RTCB, BARD1, EFNB1,
CSAD, ZNF800, C9orf85, ZNF561, MGLL, YTHDF3, BTBD9, NEBL, EDN1, ZNF232, COL21A1, KDELR1, PAPOLG, ACLY, DRC9, IBA57, KIF14, GTF2H5, EIF2AK4, PRPF40B, TMUB2, PHYHD1, BLTP1, LSM5, CTSF,
ICAM1, SEPTIN1, DNPH1, HSDL1, NUP37, PRKCI, LRCH4, AP3B2, HDHD2, CTTNBP2NL, GPR155, COX8A, USP3, PTPRK, TP53I11, TLR6, NEK5, HMOX2, SCYL1, FOXP2, ERBB3, IGLV3-10, EXOC3L4, NT5C, SCIN,
IQGAP1, SDR39U1, PATL2, ZNF267, MEPE, PXN, MMP15, STMN1, TTC19, APPBP2, KIF5C, ALG11, ZNF544, AGK, THRB, RILPL1, MRFAP1, TMEM107, TSPAN5, TFB2M, LIN7B, IFT43, KLF1, ZDHHC20, YY1,
WASF2, SUV39H2, BBIP1, ZNF716, ICMT, ZNF274, ANAPC10, ZNF142, ADAMTS7, BCL2L11, SACK1E, BAHCC1, NOAZFP, MLEC, C3orf80, RAB24, ZMYND12, TVP23C, LAMTOR4, PDX1, MAPK14, TULP4, RHBDF2, ASPNAT, GTF3C5,
PHRF1, SLC9A5, CTNS, EIF5B, NSUN7, FASTK, OTUD1, BBS12, DUOX1, LRRC10B, TWNK, AMPD2, RANBP3, TIMM8B, LAMTOR2, SDAD1, PACRGL, ALDH9A1, COX7A2, TMEM37, CCZ1B, MCUR1, DOK4, PDZD7, LATS1,
KIAA0513, HFM1, TMEM187, SNX25, LAMTOR5, SNX33, C19orf12, SRP72, MYPOP, HNRNPD, MORN5, KSR1, ECHDC1, CHPT1, CHRNA5, BAIAP2L2, CDKN2B, ATPAF2, CMC2, TP53I3, CXorf58, SMIM10, ORMDL2, AP3M1, ZNF20,
NDUFA13, PEX13, ALYREF, DMTN, DAB2IP, TMEM216, EMD, GK, PLCXD1, PATZ1, ARPC4, NTN4, H1-0, E2F6, CFAP69, UTS2B, BTBD7, POU4F2, DOK7, ZBTB16, MRPS2, CHTOP, SORL1, ASTE1, BAIAP2L1,
LGMN, NUDC, TIAL1, NME9, CYB5R2, PLAG1, FHIP1B, TXNDC9, TDRD12, SOCS6, TRAPPC5, ASPH, CBX4, AFG2B, CDK11A, CAPN14, DUS2, UQCR10, IGF1R, FERRY3, COL1A2, ATP5F1C, DEF8, ZFAND4, CHAF1B,
HABP4, PSMA6, PPP1R3F, PCYOX1, MIER2, PLXNA2, HEATR5B, NUP42, PBOV1, PRMT7, TAPBP, KHDC4, MACO1, CORO6, ERH, ZNF282, BCL2L13, DDA1, MED19, MIF4GD, RPL36A-HNRNPH2, PRAG1, AKAP8L, LSM2, CEP250,
CEBPE, TMC4, RALGAPA1, NHSL2, MAFA, NAGPA, PKM, TFAP2C, BORCS8, BPTF, NDST2, ADAM19, AQP10, LRBA, MYO18B, SUCO, CHAF1A, KAT5, PICK1, UQCRC2, DCHS2, DDX52, PDPK1, BCOR, ANKRD13A,
NCOR1, NFATC3, AFF1, CRBN, ZNF155, THEM6, LDHA, CASP9, KCNJ12, NUTF2, EIF4A2, MCEE, NDUFV3, PEX11B, SLC35B3, MKKS, GRAMD1B, COMT, SLC2A5, SNAPC4, IQCK, MORC3, PIGB, H1-10, PFN1,
MR1, PSAP, IQSEC2, PUM2, IGSF11, CDH23, TRIM68, ZNF395, DPH7, SLC25A1, FCSK, NPY1R, DEXI, AURKAIP1, MRPS6, ZER1, PRKDC, OTUD3, CEP57L1, MYEOV, SULT1C4, P2RX7, RERE, MRPL22, RABIF,
IGHV1OR21-1, HARBI1, DDX54, DENND3, NCOA4, MACROD2, PLEKHF1, THTPA, ACTR10, F2RL3, PAWR, MRPL43, AUTS2, PLA2G4F, GLG1, TF, SYNJ2BP-COX16, ELF3, TTPA, GSTK1, PRKCB, ZNF454, ZNF398, LTV1, LPCAT1,
GSDME, ZNF280B, MED31, CLVS1, EFCAB13, NET1, NRSN2, USH1C, RABL6, GAS2, FAM185A, SHISA5, GNA15, PLEKHH3, TAB1, MOXD1, TRIP11, DDX56, ZNF532, DDX50, CAPNS1, PHACTR2, ARID5B, MST1R, ALKBH1,
ZZZ3, SGK2, RPS28, FICD, NRG2, SELENOM, PINLYP, DOCK7, TRIM56, LEPROTL1, TSEN15, TEF, RAE1, OLFM2, SLC37A3, CENPP, CYFIP1, EEA1, VPS13D, MAPT, SNUPN, MEIOB, ZNF619, ADAMTS19, TET1,
SAMM50, KMT2D, SCFD1, GSTM1, ITGBL1, L3MBTL4, IL2RB, LTBP3, NBPF1, GPX5, SYNCRIP, SAP130, WIPF1, VPS8, PTPN7, CD24, WDR81, NFATC1, PDGFA, ARMH3, POFUT3, CCL28, RPS6, CABYR, ARMCX4,
PEX6, RILP, NFYA, MTHFSD, TBX19, TENT2, AMFR, KIF3A, JMJD1C, GIMAP5, VAV1, TLL1, SF3B3, BTD, KBTBD4, CXCL3, QNG1, SLC25A17, STAM2, XRCC5, CSPP1, TUBB2B, KIAA0753, MARVELD2, ELMO2,
FIRRM, EIF3L, DENND5B, CAGE1, SHANK2, SNX14, AKAP11, ILF2, ANKS1A, DIDO1, ZNF703, GATB, DCUN1D1, TICAM2, MTG2, NIPSNAP1, C11orf68, RNF114, PIGBOS1, TECPR2, RSPRY1, KLHL23, GNPAT, FOXJ2, PRTG,
ZSWIM2, AP2B1, GGCX, SAG, CEP164, PLCD3, SAMD11, OGDHL, GMDS, AHR, HMGN2, TIGD6, KMT2C, EGLN2, FOXO3, FAXC, DSE, TTC21A, HMCES, PRUNE1, EEPD1, HACE1, MCM4, RBFA, CFLAR,
STEEP1, BICDL1, TFAP2A, YDJC, DNAJC22, FBXL12, TBL3, TDRD5, NAA30, GRAP2, SERPINB1, CSKMT, UBE2J2, ZNF888, NEGR1, TMEM232, LMBR1L, NTAQ1, DGLUCY, RYBP, PKIA, MGRN1, DLL4, C9orf40, SP7,
RAG1, DNAJB4, LRP2BP, CGAS, MISP3, POC1A, ZNF26, KLHDC10, RALGAPA2, PPAT, MIDEAS, ACTR3C, RAB11FIP2, LPAR2, TRIM11, INO80C, HPRT1, PIK3R1, GNA14, EP400, STIM1, RNASE9, TM2D3, DCTN3, TESMIN,
BIN3, IL17RA, ZBTB37, SDE2, RC3H2, LPAR3, HOXB6, CSTB, DPY19L3, TERF2IP, THBS4, ZBTB1, NLN, CALCOCO2, ATAD1, GLYATL1, ATAD3A, CCZ1, CNTRL, RNF170, PARD3B, SLC25A28, RIC3, ACAP3, USP43,
RPS3A, COLEC11, CMTM4, LPAR5, AKT2, CNTNAP4, RUSF1, OSER1, HACL2, TLDC2, ZNF791, TMEM263, RHOC, KIF2A, PRPF3, SPATA7, SLC17A5, HSPB1, XKR6, NRBP2, PIP5KL1, FGF22, FGFR1OP2, SYT12, PIP4K2B,
CCDC107, LAMA3, PTCD1, MCCC2, DRC11, TNFRSF17, ITPRIP, ZFAND3, ATF6, UCK1, RANGAP1, ZNF695, PHOSPHO2, VMP1, EIF3B, HOXA1, DERPC, EXOC5, CD164, PIP5K1B, MYOF, CXXC1, TIA1, TDG, HEXB,
ADI1, FAM149B1, HNRNPA0, ATIC, TTC33, GAPVD1, HELQ, FADS1, ACSM6, IQANK1, KARS1, UCHL1, ADD3, POPDC2, PANK3, MAT2A, MRPL11, RPTOR, CIRBP, B2M, ST3GAL5, CLASRP, SSTR5, UBE2M, GNPNAT1,
KANSL1L, TANGO2, AKAP17A, PTK7, ZFYVE27, P2RY1, SDC3, DARS1, ATP8B3, GPRASP3, LRRC75B, ATOX1, SEMA4A, XRN1, ITGB5, RILPL2, CYP2E1, YARS1, DIP2A, SPIDR, DLEC1, FARSA, KIF1C, PTDSS1, ZFP64,
MLH1, JPT2, ASB8, FRS3, ITPA, TMEM109, LZTS3, HSD11B2, WRAP73, SRP68, BCS1L, TDP1, EIF3E, HERC1, EPG5, TP53INP2, RAB2B, H2BC14, KMT5A, GOT2, FAM234B, KCNT1, SRRD, LSM8, CELSR3,
DCLK1, SARS1, CCT2, PPM1K, CDC73, EBF2, ANKDD1B, METTL14, NEK8, RFX7, UBE2E1, TMEM258, SLC5A3, MYO1F, NPTX2, SRXN1, SULT4A1, GNPTAB, IFNGR2, ZNF304, NBEA, MOCS2, FBXO9, KATNAL2, FPR1,
FNDC3B, BLOC1S5-TXNDC5, G0S2, STRAP, ZNF106, ZNF540, ACP1, CWC22, PHKG1, CLN8, DDR2, ATXN2, RBM6, CRLS1, ITPR2, COX7C, DIPK2B, SPSB2, PPP2R5E, B3GAT1, FAM120B, EIF3M, DYNLT3, TMEM9, INAFM1,
ZNF568, RPL23, ZC3H6, KLHL30, KNTC1, TIGD2, ZNF573, FYCO1, NEU3, NBPF15, SRCIN1, RAPGEF4, MLXIP, CEBPB, DENND6B, EDC3, ASPSCR1, LDLRAP1, RHOT2, PBX3, ECH1, MYL12A, ZNF215, TFDP2, IGSF3,
WDFY3, GFAP, ABRACL, L3MBTL3, PLCB1, HNRNPH3, ATG14, ZZEF1, UBALD1, AGAP1, SPACA5, PRXL2A, MAP2K1, TEX9, SIX5, LMO7, PCDHA13, CENPF, SEMA6D, KDM4D, FAM161A, HSPE1-MOB4, AMN1, RBM43, ZNHIT2,
GASK1A, ARHGEF5, LMTK3, CMTM3, XPNPEP3, ZNF473, BZW2, USP33, KCNB1, GPR132, PDCD5, ZNF518B, GTF2A1, PAOX, TRMT5, MCIDAS, HNRNPA3, MRPS18C, GOLGA8A, ZBTB33, SRPRB, CHAC1, NR1D1, LPAR1, INTS3,
CAD, CMIP, CCT8, ALDH3A2, ECE1, B3GALNT1, NUDT1, NRG4, RHOH, PRTFDC1, NDUFS3, ZNF879, IKZF3, ZIC4, RITA1, TOE1, ZNF383, GPR107, PCSK7, DENND1C, METTL18, SRM, POLR2A, PARD6B, CABIN1,
PRDM15, KCTD9, CDNF, TIMM10B, NOL4L, DOHH, ZNF23, RBM33, NPM1, FDPS, SS18L2, PSMB9, HENMT1, STXBP5, RBAK, ZNF45, ZNF581, SLC2A2, RASGEF1A, CCDC181, THAP7, PEBP4, DTNB, NDUFA10, CCDC148,
ATAD2, POLR2J2, IFRD1, BTBD6, FGFR3, CMBL, DNAJB2, RPS15A, DEDD2, C8G, MKNK1, OSGEP, CARHSP1, CATSPERB, ESS2, MRPL30, ZNF384, MRPS23, NAA80, ELAC2, SLC35D2, UPF1, RPGRIP1L, PSMC5, NABP2,
IRF8, SF3B5, CHDH, SP2, EDRF1, ATP13A2, MAP2K7, ZNF572, FAM149A, LY6G5C, DEFB118, PRKD1, ALOX5, TARDBP, SPATA4, AOAH, RASA1, SMAD3, TOP2B, TEX261, ZNF485, ZFC3H1, TMEM170B, RBM8A, ZHX2,
REXO2, RAD51B, PRKD2, CARD19, FBXO27, DNAAF1, RUNX3, HJURP, GCFC2, CCNF, TSR3, ZNF625-ZNF20, ING2, PLOD2, CCDC169, NFASC, ANGPTL6, ASS1, ZNF197, SLC12A1, RNF214, ZNF280A, RPL36A, ROGDI, BTN2A1,
UBLCP1, HMGB3, CTBS, TCERG1, CDR2L, PNPT1, AKAP8, U2SURP, EAPP, PLA2G4C, POFUT1, PSMA4, CATSPERQ, CCDC83, FARP2, TIGD3, RAB5B, MRPS5, NSUN5, EPOR, HECW1, CLPS, RXRB, CTH, SRPK2,
ADAR, NUDT22, ZNF490, GALNT6, FOXRED1, THRSP, DISP2, FCRLA, MRPL3, EPPK1, EML6, AUH, TPP2, TMPRSS6, DBT, CANT1, ECSIT, SLC1A1, PPP2R5D, NIT1, KCNJ4, ILKAP, FBXO28, VWA5A, DBNDD2,
RTF1, DPF2, PCGF2, CNN3, MAGI2, LSG1, COMTD1, TBC1D23, RALYL, ZCCHC9, FTCDNL1, IRX2, SPAST, CMPK1, SLC22A4, ARF6, LARP6, CCNI, JRKL, POGLUT1, UBE2Z, ZNF319, ATE1, MED4, OAT,
INPP5E, ZNF169, TOM1L2, UBE2V2, USP42, GRAMD2A, HTATIP2, ESRRA, STXBP5L, ZNF77, SNRPD2, TNNC1, HBS1L, TMEM9B, ADCK1, HTD2, ZMPSTE24, CSNK1D, CAV2, FAM135A, REST, PSMC4, RCHY1, CBFA2T3, STK25,
ZNF615, MTMR9, KIF20B, PIGW, DAP3, SP5, AHCYL2, SLC25A14, RCOR2, SRP14, OR10V1, TPD52, SNW1, NFE2L3, SNRPD3, SMG9, TEX2, HDHD5, ARSJ, RAD9A, METTL15, C8orf33, PPP2R5B, ACOX2, ID1,
TRAPPC6B, ADAMTS14, PIGM, MAP7D3, PSMD9, ARID1B, KCNG1, MED24, PIGY, FAM90A1, RASAL3, RNF181, TRIM5, PF4V1, ZNF517, KIAA1191, ABCC10, GTF2H3, ATOSB, C5orf34, CDHR4, NIPAL1, SUPV3L1, PLCB2, THBD,
SMAP1, FAABTP, EFCAB7, SNAP23, SNU13, ANO4, HCN2, SGK3, NDFIP2, UTP11, EDEM3, IL15RA, MRPL51, ADAMTSL5, ATAD3B, CCT5, ACAP1, PCED1A, MORF4L2, PDLIM4, DNER, ZC3H12C, RPL31, USP38, PRRG2,
SLC39A2, FIS1, ARGLU1, CDC7, SLC2A11, GTF3C6, PIGT, SCAI, RHOA, LCOR, GMNC, PEX5, ACY1, ZNF275, OVOL2, ZBTB17, PAFAH1B1, ST20, RRS1, MINDY2, RBM5, ATP5PB, TAF1B, WNT9A, SHISA8,
ARFRP1, LDHB, SYNE4, MFAP3L, FOXK1, UBE2Q1, XPNPEP2, DOP1B, SIM1, ZNF430, CARMIL3, SIVA1, ARFIP1, REPIN1, EIF4E1B, TUBG2, PANK4, HAAO, KRTAP10-12, TMEM242, NFU1, FABP5, HEMK1, EIF2D, VPS13A,
RPUSD2, SOCS4, DYNC1I2, SPG21, TMEM94, TK1, IGKC, GSTM2, FAM220A, UMPS, UBE2C, LHFPL6, MTMR4, TRPM8, AMDHD2, MRPS21, ZNF555, SURF6, DGKQ, FHOD1, FAM89A, CYB5R1, RBM15B, SDHAF3, CPT1C,
GID8, EIF4G1, FAM234A, NDUFS4, C1QTNF7, ARL4C, SPEF2, AHCY, ODAD1, DIS3L, CCDC137, PIR, GALK2, EID1, RNF25, PLAAT4, PCSK4, ERCC8, RHOD, HSPA9, TMEM42, KRT15, PUS7, SALL1, METAP2,
ZNF624, PRKCZ, NAV2, SNX2, LRRC8A, MED1, ST8SIA6, SLC23A1, PACC1, CBFB, MUC12, TMEM201, AGTRAP, RELT, ADRB1, PKP1, SLC35B4, WSB2, XRN2, TUBGCP2, TSPYL6, ZNF823, ACSL1, SAPCD2, LPO,
SLC35A2, ANKRD52, CRYZL1, ZNF404, SLC30A3, RDH13, DDX53, MAN1B1, HSD17B11, CYB5R3, AMT, NRSN1, ARHGAP19, POLE2, PPIL3, PINX1, UBAP2L, MSMO1, RTEL1-TNFRSF6B, HGSNAT, GPAT3, RAP1GAP, LGR6, SH3YL1, PLCB3,
MVB12B, LSS, FBXO45, RUSC2, CDKN3, EMILIN2, ZC4H2, THRA, LCA5L, B3GALT5, BTBD1, RGS19, NR1H2, SRSF9, G2E3, EPSTI1, LETM1, RNF139, SEPSECS, DUSP11, AFTPH, USP21, MAP4K3, INSC, ORC2

Transcription factor: ZFX (zinc finger protein X-linked)
